Organism: Homo sapiens
Source: GenCC gene-disease validity submissions

Genes (1):
- COLEC11 (collectin subfamily member 11): strong (autosomal recessive, Labcorp Genetics (formerly Invitae)) PMID:21258343 PMID:25912189; definitive (autosomal recessive, G2P) PMID:2569826 PMID:8933348

Disease: 3MC syndrome 2
Identifier: MONDO:0009927
